Organism: Homo sapiens
Source: Enrichr library Rummagene kinases
Set type: gene sets mined from supplementary tables of open-access papers
Resource: https://rummagene.com/

Genes (30):
ARHGAP23 ARHGAP26 ATG101 ATOSA BAX CFAP184 CNNM2 CNTNAP2 DHX57 EMC3 FAABTP IL16 MANEAL MAP2K7 MAP4K2 MOCS3 MRPL38 MYO1C P2RY10 PACC1 PI16 POU6F1 SLC25A12 SMAD4 TRIM47
TTC13 UXS1 ZBTB42 ZFHX2 ZNF185

Set: PMC10348769-jci-133-158348-s008.pdf-636-DYRK4 DYRK4
Study: PMC10348769
